gene expression variant WBPhenotype:0000717
Caenorhabditis elegans, WormEnrichr library Phenotypes WormBase 2018

Set type: genes associated with a phenotype

Genes (60):
- atfs-1 (Stress activated transcription factor atfs-1)
- cgh-1 (ATP-dependent RNA helicase cgh-1)
- cox-5B (COX5B-domain-containing protein)
- cyc-1 (Cytochrome c domain-containing protein)
- daf-2 (Insulin-like receptor subunit beta;Protein kinase domain-containing protein;receptor protein-tyrosine kinase)
- dapk-1 (Death-associated protein kinase dapk-1;non-specific serine/threonine protein kinase)
- dcr-1 (Death-promoting deoxyribonuclease)
- dnj-11 (DnaJ homolog subfamily C member 2)
- dpy-21 (Lysine-specific demethylase 9)
- egl-18 (Putative transcription factor egl-18)
- egl-46 (Transcription factor egl-46)
- elo-5 (Long chain fatty acid elongase 5)
- elt-2 (Transcription factor elt-2)
- end-3 (GATA-type domain-containing protein)
- ero-1 (Endoplasmic oxidoreductin;Endoplasmic reticulum oxidoreductin-1)
- glp-1 (glp-1/Notch intracellular domain)
- gsk-3 (Glycogen synthase kinase-3)
- gsr-1 (Glutathione reductase, mitochondrial)
- hcf-1 (Host cell factor homolog hcf-1)
- hlh-6 (Helix-loop-helix protein 6)
- hsf-1 (Heat shock transcription factor hsf-1)
- hyl-1 (Ceramide synthase hyl-1;TLC domain-containing protein)
- lag-1 (Suppressor of hairless protein homolog)
- lagr-1 (putative ceramide synthase lagr-1)
- lbp-5 (Fatty acid-binding protein homolog 5)
- let-711 (CCR4-NOT transcription complex subunit let-711)
- lin-11 (Protein lin-11)
- lin-35 (Retinoblastoma-like protein homolog lin-35)
- lin-54 (CRC domain-containing protein;Protein lin-54)
- lsy-27 (Zinc finger protein lsy-27)
- metr-1 (putative methionine synthase)
- ndub-7 (NADH dehydrogenase)
- nhr-49 (NR LBD domain-containing protein;Nuclear hormone receptor family member nhr-49)
- nnt-1 (NAD(P) transhydrogenase, mitochondrial)
- oac-39 (Acyl_transf_3 domain-containing protein;Nose resistant-to-fluoxetine protein N-terminal domain-containing protein)
- octr-1 (G-protein coupled receptors family 1 profile domain-containing protein)
- odr-7 (Nuclear hormone receptor family member odr-7)
- oga-1 (protein O-GlcNAcase)
- ogt-1 (UDP-N-acetylglucosamine--peptide N-acetylglucosaminyltransferase;protein O-GlcNAc transferase)
- pal-1 (Homeobox protein pal-1)
- pcca-1 (Propionyl-CoA carboxylase alpha chain, mitochondrial)
- pcyt-2.1 (IstB_IS21 domain-containing protein;ethanolamine-phosphate cytidylyltransferase;uncharacterized protein)
- prde-1 (piRNA biogenesis factor prde-1)
- prg-1 (Piwi-like protein 1)
- saeg-1 (Suppressor of activated egl-4 protein 1)
- saeg-2 (Suppressor of activated egl-4 protein 2)
- sel-1 (S5 DRBM domain-containing protein)
- set-4 (Histone-lysine N-methyltransferase Suv4-20)
- skn-1 (BZIP domain-containing protein;Protein skinhead-1)
- smf-1 (NRAMP-like transporter smf-1)
- smf-3 (NRAMP-like transporter smf-3)
- smg-2 (Regulator of nonsense transcripts 1)
- smgl-1 (Neuroblastoma-amplified sequence)
- smgl-2 (ATP-dependent RNA helicase DHX34)
- spg-7 (AFG3-like protein spg-7)
- sptf-3 (Specificity protein transcription factor 3)
- T02H6.11 (Cytochrome b-c1 complex subunit 7)
- tam-1 (RING-type domain-containing protein)
- tlf-1 (TATA box-binding protein-like 1)
- Y39G10AR.11 (TPR_MLP1_2 domain-containing protein)
